Relations of Homo sapiens ZNF485 in curated interaction databases, through Pathway Commons

ZNF485 interacts with ARID1B (BioGRID) [PMID 33961781]; CUL3 (BioGRID) [PMID 35563538]; DAP3 (BioGRID) [PMID 33961781]; GADD45GIP1 (BioGRID) [PMID 33961781]; H1-1 (BioGRID) [PMID 33961781]; KLF8 (IntAct/BioGRID) [PMID 35140242]; KRI1 (BioGRID) [PMID 33961781]; LARP7 (BioGRID) [PMID 33961781]; MRPL15 (BioGRID) [PMID 33961781]; MRPL30 (BioGRID) [PMID 33961781]; MRPL32 (BioGRID) [PMID 33961781]; MRPL44 (BioGRID) [PMID 33961781]; MRPL47 (BioGRID) [PMID 33961781]; MRPL9 (BioGRID) [PMID 33961781]; MRPS5 (BioGRID) [PMID 33961781]; MRPS7 (BioGRID) [PMID 33961781]; MRPS9 (BioGRID) [PMID 33961781]; PURG (BioGRID) [PMID 33961781]; RNF4 (BioGRID) [PMID 29180619]; RPL13 (BioGRID) [PMID 33961781]; RPL26L1 (BioGRID) [PMID 33961781]; RPS19 (BioGRID) [PMID 33961781]; RPS27A (BioGRID) [PMID 33961781]; SDCBP (IntAct/BioGRID) [PMID 32296183]; SNHG29 (IntAct) [PMID 27184079].
ZNF485 interacts with SORL1 (BioGRID) [PMID 33961781]; TPM3 (IntAct) [PMID 27184079]; TRIM28 (BioGRID) [PMID 33961781]; ZFP41 (IntAct/BioGRID) [PMID 32296183]; ZNF346 (BioGRID) [PMID 33961781]; ZNF512 (BioGRID) [PMID 33961781].